Organism: Homo sapiens
Source: DisGeNET, all sources
Class: Finding

Score 0.1 to 0.3 (6):
GPC4 GLI3 PTH1R RAC3 HDAC6 NXN

Disease: Distal shortening of limbs
UMLS: C1840307
